Organism: Homo sapiens
Source: Enrichr library Virus-Host PPI P-HIPSTer 2020
Set type: human proteins that interact, or are predicted to interact, with a virus or viral protein
Resource: http://phipster.org/

Genes (105):
ABL2, ADRB2, AKT1, ALK, APP, ARHGAP32, ATM, AURKA, BAG3, BARD1, BCR, BRCA1, CCNA2, CCNB1, CCND1, CDK2, CDK4, CDK5R1, COBL, CSNK1D, CSNK1E, CSNK1G1, CSNK1G3, CSNK2A1, CSNK2A2,
CSNK2A3, CTNNB1, CUL1, DCLK1, DDX3X, EGFR, EIF4A3, ELAVL1, EP300, FN1, GLI1, GRB2, GSK3A, GSK3B, H2AX, HDAC1, HSPA4, HSPA5, HSPA8, IRAK1, IRS1, IRS2, IRS4, ITGA4, ITK,
JAK3, LILRB1, MACF1, MAP2K3, MAP2K7, MAP3K3, MAP3K5, MAP3K7, MAPK3, MAPKAPK5, MSN, MYC, NPM1, PFAS, PHKG2, PHLPP1, PKM, PLK1, PLS3, PRKACA, PRKACB, PRKCA, PRKCB, PRKCD, PRKCI,
PRKCQ, PSMD1, PSMD4, RAD23B, RPL27A, SFN, SRC, SRPK1, SRPK2, STAT1, STAT3, STK25, STX3, SUMO1, TGFBR1, TNIK, TP53, TRIB3, TRIM28, TTBK1, UBC, VARS1, VCP, VRK2, YWHAB,
YWHAE, YWHAG, YWHAH, YWHAQ, YWHAZ

Set: Monkeypox virus ser/thr protein kinase-like protein
